Organism: Sus scrofa
Source: Gene Ontology annotations
Aspect: biological process
Evidence codes: IBA biological aspect of ancestor; IEA electronic annotation; ISS sequence or structural similarity

Genes annotated directly (5):
- AKIRIN2 (akirin 2): involved in, ISS
- RAB1A (RAB1A, member RAS oncogene family): involved in, ISS
- SYK (spleen associated tyrosine kinase): involved in, IEA; ISS
- IFNE (interferon epsilon): involved in, ISS; IEA
- GNLY (granulysin): involved in, IEA; IBA

Genes annotated directly: involved in, IEA (75):
A0A287AS55, A0A287AWM1, A0A287B046, A0A4X1VSG6, A0A8D0V7A2, A0A8D0YLA6, A0A8W4FHW7, A0A8W4FQP1, CASP1, CPSF6, DEFB110, DEFB113, DEFB114, DEFB115, DEFB116, DEFB121, DEFB125, DEFB127, DEFB128, DEFB129, DEFB133, DEFB136, DHX15, ELANE, EPPIN,
F1S7I1, GBP1, LCN2, LEAP2, LOC100521232, LOC100523177, LOC100736951, LOC102159373, LOC106506206, LOC110255221, LOC110258651, LOC110261536, LOC692190, LPO, LYZL6, MAVS, MYD88, NAGK, NPG1, NPG2, NPG3, NPG4, NPG5, NR1H4, OAS1,
OAS2, P15175, P51524, PMAP-23, PMAP-36, PMAP37, PR39, PYCARD, RAB14, RBCK1, RIPK2, RNF31, ROMO1, S100A14, SHARPIN, SHC1, SLC11A1, SLC9A9, STAB1, TAB2, TAB3, TLR4, TREM2, XIAP, ZNFX1

Genes annotated directly: involved in, IBA (10):
CHGA, GSDMB, GSDMD, LOC100151870, LOC102165484, LOC110257049, LOC110257188, MPO, SPAG11, SPN

Genes annotated directly: involved in, IBA; IEA (5):
DEFB4A, GSDMA, ISG15, MPEG1, NOS2

Further genes annotated to more specific terms (112):
- A0A286ZJL9
- A0A286ZJZ7
- A0A286ZXF4
- A0A287AKL9
- A0A287B396
- A0A287B8V2
- A0A5G2Q8T1
- A0A5G2QXT5
- A0A5G2R2P2
- A0A5G2RG11
- A0A5G2RMR0
- A0A8W4F8U6
- A0A8W4FA99
- A0A8W4FC15
- A0A8W4FEE8
- A0A8W4FJA1
- ADAM17 (ADAM metallopeptidase domain 17)
- ADGRB1 (adhesion G protein-coupled receptor B1)
- ANG (angiogenin)
- AQP1 (aquaporin 1)
- AZU1 (azurocidin 1)
- BPI (bactericidal permeability increasing protein)
- BPIFA1 (BPI fold containing family A member 1)
- BPIFC (BPI fold containing family C)
- CST11 (cystatin 11)
- DAO (D-amino acid oxidase)
- DEFB119 (defensin beta 119)
- DMBT1 (deleted in malignant brain tumors 1)
- DROSHA (drosha ribonuclease III)
- EPX (eosinophil peroxidase)
- F2 (coagulation factor II, thrombin)
- FCN2 (ficolin 2)
- FGR (FGR proto-oncogene, Src family tyrosine kinase)
- GBP2 (guanylate binding protein 2, interferon-inducible)
- GPR15LG (G protein-coupled receptor 15 ligand)
- H1-3 (H1.3 linker histone, cluster member)
- H2BC11 (H2B clustered histone 11)
- H2BC18 (H2B clustered histone 18)
- H2BC21 (H2B clustered histone 21)
- H2BC26 (H2B clustered histone 26)
- H2BC5 (H2B clustered histone 5)
- H2BC8 (H2B clustered histone 8)
- HAMP (hepcidin antimicrobial peptide)
- HAVCR2 (hepatitis A virus cellular receptor 2)
- HMGB2 (high mobility group box 2)
- IGHM
- IL12A (interleukin 12A)
- IL12B (interleukin 12B)
- IL17F (interleukin 17F)
- IL18 (interleukin 18)
- IL23A (interleukin 23 subunit alpha)
- IL33 (interleukin 33)
- IL7R (interleukin 7 receptor)
- INHCA (inhibitor of carbonic anhydrase)
- JCHAIN (joining chain of multimeric IgA and IgM)
- KLK5 (kallikrein related peptidase 5)
- KLK7 (kallikrein related peptidase 7)
- LALBA (lactalbumin alpha)
- LBP (lipopolysaccharide binding protein)
- LCE3B
- LOC100155195 (guanylate-binding protein 7)
- LOC100155267 (histone H2B type 2-F-like)
- LOC100512873 (antileukoproteinase)
- LOC100523310 (guanylate-binding protein 6)
- LOC100523668 (guanylate-binding protein 2-like)
- LOC100626020 (ribonuclease 7)
- LOC102161784 (guanylate-binding protein 6)
- LOC102163838 (non-secretory ribonuclease)
- LTF (lactotransferrin)
- LYPD8 (LY6/PLAUR domain containing 8)
- LYZ (lysozyme)
- NFKB1 (nuclear factor kappa B subunit 1)
- NFKBIZ (NFKB inhibitor zeta)
- NLRP6 (NLR family pyrin domain containing 6)
- OPTN (optineurin)
- P12067
- P12069
- PCYOX1L (prenylcysteine oxidase 1 like)
- PGLYRP1 (peptidoglycan recognition protein 1)
- PGLYRP2 (peptidoglycan recognition protein 2)
- PGLYRP3 (peptidoglycan recognition protein 3)
- PI3 (peptidase inhibitor 3)
- PLA2G1B (phospholipase A2 group IB)
- PLA2G2A (phospholipase A2 group IIA)
- PLA2G6 (phospholipase A2 group VI)
- PXDN (peroxidasin)
- RARRES2 (retinoic acid receptor responder 2)
- RASGRP4 (RAS guanyl releasing protein 4)
- RNASE1 (ribonuclease A family member 1, pancreatic)
- RNASE10 (ribonuclease A family member 10 (inactive))
- RNASE12 (ribonuclease A family member 12 (inactive))
- RNASE4 (ribonuclease A family member 4)
- RNASE6 (ribonuclease A family member 6)
- RNASE9 (ribonuclease A family member 9 (inactive))
- SERPINE1 (serpin family E member 1)
- SLC15A2 (solute carrier family 15 member 2)
- SLPI (secretory leukocyte peptidase inhibitor)
- SPAI-2 (sodium/potassium ATPase inhibitor SPAI-2)
- SSC5D (scavenger receptor cysteine rich family member with 5 domains)
- STING1 (stimulator of interferon response cGAMP interactor 1)
- TF (transferrin)
- TFEB (transcription factor EB)
- TLR2 (toll like receptor 2)
- TLR6 (toll like receptor 6)
- TLR9 (toll like receptor 9)
- UMOD (uromodulin)
- WAP (whey acidic protein)
- WAP-3 (elafin family member)
- WFDC10AL
- WFDC10B (WAP four-disulfide core domain 10B)
- WFDC2 (WAP four-disulfide core domain 2)
- WFDC5 (WAP four-disulfide core domain 5)

GO term: defense response to bacterium
Reactions triggered in response to the presence of a bacterium that act to protect the cell or organism.
Identifier: GO:0042742
Synonyms: defence response to bacteria; defence response to bacterium; defense response to bacteria
Parent terms: is a defense response; is a response to bacterium
Child terms with annotated genes: antibacterial humoral response (50); defense response to Gram-negative bacterium (63); defense response to Gram-positive bacterium (72); neutrophil-mediated killing of bacterium (6); antibacterial innate immune response (11)
